microRNA set: Lys48-specific deubiquitinase activity
Species: Homo sapiens
Database: miEAA, miRPathDB GO Molecular function mature

microRNAs (3):
- hsa-miR-197-3p
- hsa-miR-4528
- hsa-miR-4799-5p
